Organism: Homo sapiens
Source: DSigDB
Evidence: PubChem bioassay activity

Targets (1):
- ESR1 (estrogen receptor 1): Potency 62.1889 uM

Compound: 4-Chloro-3-methylphenol
